myeloid hyperplasia
Mus musculus, Mouse Genome Informatics, Mammalian Phenotype annotations of single-gene genotypes

greater than normal number of nucleated cells of the myeloid lineage (a monocyte, granulocyte, or mast cell), found in blood or other tissue

Identifier: MP:0010373
Parent terms: is a abnormal myelopoiesis; is a increased myeloid cell number

Genes whose perturbation gives this phenotype (34):
- Ikzf1 (IKAROS family zinc finger 1): Ikzf1<plstc>/Ikzf1<+> PMID:12871645
- Npm1 (nucleophosmin 1): Npm1<tm1Hft>/Npm1<+> PMID:23226219
- Cxcr2 (C-X-C motif chemokine receptor 2): Cxcr2<tm1Mwm>/Cxcr2<tm1Mwm> PMID:8036519
- Asxl1 (ASXL transcriptional regulator 1): Asxl1<tm1.1Mjxu>/Asxl1<tm1.1Mjxu> PMID:24255920
- Itgb2 (integrin beta 2): Itgb2<tm1Bay>/Itgb2<tm1Bay> PMID:8700894; Itgb2<tm2Bay>/Itgb2<tm2Bay> PMID:9653089; Itgb2<tm1Bay>/Itgb2<tm1Bay> PMID:8101543
- Dcc (DCC netrin 1 receptor): Dcc<Tg(H2-Kb-Jak2*V617F)1Shmd>/Dcc<+> PMID:18033315
- Prkdc (protein kinase, DNA activated, catalytic polypeptide): Prkdc<hanky>/Prkdc<hanky>
- Flt3 (FMS-like tyrosine kinase 3): Flt3<tm2.1Dosm>/Flt3<+> PMID:24255108
- Runx1 (runt related transcription factor 1): Runx1<tm2.1Gss>/Runx1<tm2.1Gss> PMID:23823022
- Fbxo4 (F-box protein 4): Fbxo4<tm1.1Jadi>/Fbxo4<+> PMID:21911473; Fbxo4<tm1.1Jadi>/Fbxo4<tm1.1Jadi> PMID:21911473
- Nfkb1 (nuclear factor of kappa light polypeptide gene enhancer in B cells 1, p105): Nfkb1<tm1Brv>/Nfkb1<tm1Brv> PMID:9529315
- Id1 (inhibitor of DNA binding 1, HLH protein): Id1<tm1Zhu>/Id1<tm1Zhu> PMID:19956687
- Tnfaip3 (tumor necrosis factor, alpha-induced protein 3): Tnfaip3<tm3.1Ama>/Tnfaip3<tm3.1Ama> PMID:23602765; Tnfaip3<tm4.1Ama>/Tnfaip3<tm4.1Ama> PMID:23602765
- Cbfb (core binding factor beta): Cbfb<tm5Ppl>/Cbfb<+> PMID:23152542
- Tinf2 (Terf1 (TRF1)-interacting nuclear factor 2): Tinf2<tm2.2Tdl>/Tinf2<+> PMID:24449270
- Lcn2 (lipocalin 2): Lcn2<tm1Mrgr>/Lcn2<tm1Mrgr> PMID:21507940
- Relb (Relb proto-oncogene, NFKB subunit): Relb<tm1Brv>/Relb<tm1Brv> PMID:7834753
- Ly6a (lymphocyte antigen 6 family member A): Ly6a<tm2(RUNX1)Grau>/Ly6a<+> PMID:15477599
- Cbl (Cbl proto-oncogene): Cbl<tm1Wlan>/Cbl<tm1Wlan> PMID:12591907
- Ptpn11 (protein tyrosine phosphatase, non-receptor type 11): Ptpn11<tm1Bgn>/Ptpn11<+> PMID:15273746
- Sh2b3 (SH2B adaptor protein 3): Sh2b3<tm1Paw>/Sh2b3<tm1Paw> PMID:20458146
- Tcim (transcriptional and immune response regulator): Tcim<tm1Icle>/Tcim<tm1Icle> PMID:24937306
- Hprt1 (hypoxanthine phosphoribosyltransferase 1): Hprt1<tm1(CUX1)Anep>/Hprt1<+> PMID:17018605
- Chrnb2 (cholinergic receptor nicotinic beta 2 subunit): Chrnb2<tm1Jpc>/Chrnb2<tm1Jpc> PMID:18083057
- Adam17 (a disintegrin and metallopeptidase domain 17): Adam17<tm1a(EUCOMM)Wtsi>/Adam17<+> PMID:24652767
- Ppm1d (protein phosphatase 1D magnesium-dependent, delta isoform): Ppm1d<tm1Lad>/Ppm1d<tm1Lad> PMID:11809801
- Lyn (Lyn proto-oncogene, Src family tyrosine kinase): Lyn<tm1Sor>/Lyn<tm1Sor> PMID:19150426
- Kmt2a (lysine (K)-specific methyltransferase 2A): Kmt2a<tm1(AFF1)Ksy>/Kmt2a<+> PMID:16551973; Kmt2a<tm1(MLL1/ERT)Divo>/? PMID:22516260
- Scmh1 (Scm polycomb group homolog 1): Scmh1<tm1Yota>/Scmh1<tm1Yota> PMID:23207902
- Tet2 (tet methylcytosine dioxygenase 2): Tet2<tm1.1Mjxu>/Tet2<tm1.1Mjxu> PMID:21803851; Tet2<tm1.1Mjxu>/Tet2<+> PMID:21803851
- Mir146 (microRNA 146): Mir146<tm1.1Bal>/Mir146<tm1.1Bal> PMID:20850013; Mir146<tm1.1Bal>/Mir146<tm1.1Bal> PMID:21555486; Mir146<tm2.1Bal>/Mir146<tm2.1Bal> PMID:21555486
- Bach2 (BTB and CNC homology, basic leucine zipper transcription factor 2): Bach2<m1Ccg>/Bach2<m1Ccg>
- Slc29a3 (solute carrier family 29 (nucleoside transporters), member 3): Slc29a3<tm1Lex>/Slc29a3<tm1Lex> PMID:22174130
- Hmga1 (high mobility group AT-hook 1): Hmga1<tm1Afus>/Hmga1<tm1Afus> PMID:16510570
